Positive Regulation of Opsonization (GO:1903028)
Homo sapiens, Enrichr library GO Biological Process 2026

Set type: genes annotated to a Gene Ontology biological process
Resource: http://www.geneontology.org/

Genes (16):
MASP2 FCN2 FCN1 C3 MASP1 MBL2 PLA2G5 C4B COLEC10 C2 CFB MYO18A C4A CFP FCN3 COLEC11
